GO0002903 negative regulation of b cell apoptotic process
Mus musculus, miEAA, miRWalk GO mature

microRNAs (1):
mmu-miR-204-5p
